# hsa-miR-127-5p

Organism: Homo sapiens
Source: Harmonizome dataset TargetScan Predicted Nonconserved microRNA Targets
Set type: microRNA
Association: target gene-microRNA associations predicted using nonconserved miRNA seed sequences
Measurement: association by computational motif search

Genes (366):
LXN, CDK15, FAM177A1, LYSMD3, ZDHHC15, CASP8AP2, SPAG17, TTC7B, FAM171B, SHC3, ASCC3, ODR4, CWC15, RBKS, FRRS1L, JAM3, RGN, CFAP210, ZNF235, CPSF6, TMA16, SNX5, CHRNA9, TEX26, PALB2,
CAND1, BPNT2, KIAA0753, STK26, ANKRD28, MTRNR2L9, ZNF354C, MATR3, MROH8, HNRNPR, IQCH, RNF6, TBX22, TMEM60, RAB33B, SRD5A2, FHIP2A, CAPN7, SEPTIN10, FAM216B, RBP7, RPP25, NKPD1, MAGEA11, TLL1,
ANXA4, PKD2L2, ARHGEF38, PIK3R6, TFPI, SEPTIN8, PAX1, HSPA1A, AUTS2, FBXO36, PIGY, NEK1, TRIM68, ZBTB33, MCMDC2, PHTF2, ICA1L, SLC35E2A, GPC6, RNF183, GPM6B, TYW3, HSPA9, RB1, CTSA,
CRIP3, BHLHE40, USO1, FAM135B, ALDH1A3, OR11A1, UBXN8, LGALS3BP, GPD1, MAP3K15, CILP, BTN1A1, KERA, SNX10, TMT1A, BLTP3A, RGL1, ECHDC3, DEK, EHBP1, SLU7, CA8, UPF3A, CCDC180, PABIR1,
MTREX, CP, ROCK2, CES2, MCRIP1, UBE2E2, GK5, WWP2, TTC17, ZYG11A, TBC1D15, TNN, MTRNR2L4, LYRM7, SLC7A1, CIMAP3, AICDA, DRAXIN, WDR31, TMEM213, CFAP91, JMJD1C, IQGAP3, ZFP3, PDP1,
POGLUT1, DEDD2, ZSWIM7, SCML2, CNKSR2, ARID1B, FNDC8, PIGN, IL22, SIT1, CTNNA1, ATP5F1B, ISCA2, CCNG1, FDX1, GABRA2, C5orf47, ADGRG6, PRELID2, GDF9, SMCO3, GPRASP3, GARIN1B, STK17B, RSPH9,
TRIM5, DDX21, OAS2, PTPRO, GTF2H2C_2, BAIAP2, SLITRK1, RGS14, FFAR2, GTF2H2, GTF2H2C, PPP1R3A, GLIPR1L2, SNX31, CDV3, SLC30A6, NOC3L, GPR137B, GABRA4, ANKIB1, ECI2, ZNF860, CTR9, RPGRIP1L, SAMD3,
RRAS2, SYNRG, HS3ST3B1, GALNT15, LRRC20, LPP, PRKD3, COPZ1, PLAC9, HMCN1, STAT4, ACLY, TRIM25, ZDHHC12, ZNF554, ZC3H6, SUPT7L, GPR45, SACS, SCML1, ATPSCKMT, VPS13B, ARSK, SLC3A1, SPARC,
EPAS1, ZNF202, GAPT, KCTD20, MAGEC1, TMEM167A, SLC5A7, DYNLT5, SDHAF3, FAM107A, LCLAT1, ANKRD44, MPRIP, LZTS1, CCDC148, PLEKHG7, ENOX1, CD96, TAF7, TAC1, INSR, MAGEB10, NCALD, DIPK1A, FBXW11,
PABIR2, TRIM6, NOTCH2, PELI2, RBM8A, TMEM185A, TP63, MAGEC2, SRSF11, PHF12, ITGA6, PCDH7, SESN1, ALPI, ITGB3, ZNF527, YTHDC1, LNP1, TFF2, AFG1L, N4BP2L1, C4orf17, FGG, DOCK10, BTBD8,
ZFYVE21, TRAK1, PAH, DCAF8L1, PLEKHA5, DNAJB3P, IL17A, TKTL2, ZNF678, U2SURP, TMPO, SEC16B, MIA3, ZNF468, TTF2, SSTR2, DENND4A, SLC24A4, TUSC1, TAF1B, PCDHA2, PCDHA3, PCDHA6, PCDHA11, PCDHA7,
PCDHA4, ASB3, PCDHA8, PCDHA9, PCDHA13, LRRN3, IFIT3, OXR1, PCDHA5, PCDHA12, UBE2Q2, ZNF583, CCND1, SSX2IP, PCDHA1, ZSCAN16, IGF2BP3, PCDHAC2, PCDHAC1, PCDHA10, VGLL3, BRCA1, RAD17, SELENOF, RFPL4B,
RPAIN, CYTL1, CR1, GPRIN1, ABCB8, GPRIN3, CMTM4, PLXNA4, ZNF441, GUCA1A, KPNA5, DENND6A, FPR3, RPP30, KMO, KRT14, PUM1, CCPG1, SERPINB7, ASXL3, S100A7A, MAGI2, SALL2, EDC3, LTB,
HNRNPLL, ZNF699, MERTK, CD36, ZNF561, TMEM50B, RAB14, LCT, TUBB, TEX15, PCSK2, KCNAB1, SENP6, NBR1, SLC11A2, GCM2, MPLKIP, CSTB, PTCH1, RNASE9, ZNF268, FHOD3, RPL37, TMEM87B, FCGR1A,
PSMD4, SPATS2L, MLH3, KRT24, ATP6V1E1, RGCC, SEC11A, UFM1, ANP32E, RNF8, LCTL, CCNT2, CNOT7, RGS7, EPM2A, KCNA6

Link: http://www.targetscan.org/cgi-bin/targetscan/vert_70/targetscan.cgi?mirg=hsa-miR-127-5p
